# hsa-miR-28-5p

Organism: Homo sapiens
Source: Harmonizome dataset MiRTarBase microRNA Targets
Set type: microRNA
Association: target gene-microRNA associations from low-throughput or high-throughput microRNA targeting studies
Measurement: association by data aggregation

Genes (31):
- AAAS (aladin WD repeat nucleoporin)
- CD276 (CD276 molecule)
- CDKN1A (cyclin dependent kinase inhibitor 1A)
- CENPV (centromere protein V)
- CNN3 (calponin 3)
- CS (citrate synthase)
- DENND4B (DENN domain containing 4B)
- E2F6 (E2F transcription factor 6)
- GEMIN4 (gem nuclear organelle associated protein 4)
- IMPDH1 (inosine monophosphate dehydrogenase 1)
- KLHL12 (kelch like family member 12)
- MAPK1 (mitogen-activated protein kinase 1)
- MPL (MPL proto-oncogene, thrombopoietin receptor)
- N4BP1 (NEDD4 binding protein 1)
- NRN1 (neuritin 1)
- OTUB1 (OTU deubiquitinase, ubiquitin aldehyde binding 1)
- RAB36 (RAB36, member RAS oncogene family)
- SETD7 (SET domain containing 7, histone lysine methyltransferase)
- SIK1 (salt inducible kinase 1)
- SMYD1 (SET and MYND domain containing 1)
- SNX1 (sorting nexin 1)
- SREBF2 (sterol regulatory element binding transcription factor 2)
- TEX261 (testis expressed 261)
- TLK1 (tousled like kinase 1)
- TPM4 (tropomyosin 4)
- TUFM (Tu translation elongation factor, mitochondrial)
- TULP4 (TUB like protein 4)
- UNG (uracil DNA glycosylase)
- ZBTB47 (zinc finger and BTB domain containing 47)
- ZCCHC3 (zinc finger CCHC-type containing 3)
- ZNF106 (zinc finger protein 106)

Link: http://mirtarbase.mbc.nctu.edu.tw/php/detail.php?mirtid=MIRT006419
